# negative regulation of cardiac conduction

Organism: Homo sapiens
Source: Gene Ontology annotations
Aspect: biological process
Evidence codes: IEA electronic annotation; ISS sequence or structural similarity

Any process that stops, prevents or reduces the frequency, rate or extent of cardiac conduction.

Genes annotated directly (2):
- MIR1-1 (microRNA 1-1): involved in, ISS
- GJD3 (gap junction protein delta 3): involved in, IEA

Identifier: GO:1903780
Synonyms: down regulation of cardiac conduction; down-regulation of cardiac conduction; downregulation of cardiac conduction
Parent terms: is a negative regulation of biological process; is a regulation of cardiac conduction
Regulates: negatively regulates cardiac conduction
